# sphinganine-1-phosphate aldolase activity

Organism: Gallus gallus
Source: Gene Ontology annotations
Aspect: molecular function
Evidence codes: IBA biological aspect of ancestor; IEA electronic annotation

Catalysis of the reaction: sphinganine 1-phosphate = phosphoethanolamine + palmitaldehyde.

Genes annotated directly (1):
- SGPL1 (sphingosine-1-phosphate lyase 1): enables, IEA; IBA

Identifier: GO:0008117
Parent terms: is a aldehyde-lyase activity
